Ibutilide Action Pathway
Mus musculus, SMPDB, Enrichment Map gene sets

Identifier: SMP0000332
Note: members projected from human orthologs

Genes (40):
- Abcc8 (ATP-binding cassette, sub-family C member 8)
- Abcc9 (ATP-binding cassette, sub-family C member 9)
- Adrb1 (adrenergic receptor, beta 1)
- Atp1a1 (ATPase, Na+/K+ transporting, alpha 1 polypeptide)
- Atp1a2 (ATPase, Na+/K+ transporting, alpha 2 polypeptide)
- Atp1a3 (ATPase, Na+/K+ transporting, alpha 3 polypeptide)
- Atp1b1 (ATPase, Na+/K+ transporting, beta 1 polypeptide)
- Atp1b2 (ATPase, Na+/K+ transporting, beta 2 polypeptide)
- Atp1b3 (ATPase, Na+/K+ transporting, beta 3 polypeptide)
- Atp2a2 (ATPase, Ca++ transporting, cardiac muscle, slow twitch 2)
- Cacna1c (calcium channel, voltage-dependent, L type, alpha 1C subunit)
- Cacna1g (calcium channel, voltage-dependent, T type, alpha 1G subunit)
- Cacna1h (calcium channel, voltage-dependent, T type, alpha 1H subunit)
- Cacna2d2 (calcium channel, voltage-dependent, alpha 2/delta subunit 2)
- Cacnb1 (calcium channel, voltage-dependent, beta 1 subunit)
- Chrm2 (cholinergic receptor, muscarinic 2, cardiac)
- Dlg1 (discs large MAGUK scaffold protein 1)
- Hcn4 (hyperpolarization-activated, cyclic nucleotide-gated K+ 4)
- Kcna5 (potassium voltage-gated channel, shaker-related subfamily, member 5)
- Kcnd3 (potassium voltage-gated channel, Shal-related family, member 3)
- Kcne1 (potassium voltage-gated channel, Isk-related subfamily, member 1)
- Kcne2 (potassium voltage-gated channel, Isk-related subfamily, gene 2)
- Kcnh2 (potassium voltage-gated channel, subfamily H (eag-related), member 2)
- Kcnj11 (potassium inwardly rectifying channel, subfamily J, member 11)
- Kcnj2 (potassium inwardly-rectifying channel, subfamily J, member 2)
- Kcnj3 (potassium inwardly-rectifying channel, subfamily J, member 3)
- Kcnj4 (potassium inwardly-rectifying channel, subfamily J, member 4)
- Kcnj5 (potassium inwardly-rectifying channel, subfamily J, member 5)
- Kcnj8 (potassium inwardly-rectifying channel, subfamily J, member 8)
- Kcnk1 (potassium channel, subfamily K, member 1)
- Kcnq1 (potassium voltage-gated channel, subfamily Q, member 1)
- Prkaca (protein kinase, cAMP dependent, catalytic, alpha)
- Prkar1a (protein kinase, cAMP dependent regulatory, type I, alpha)
- Ryr2 (ryanodine receptor 2, cardiac)
- Scn5a (sodium channel, voltage-gated, type V, alpha)
- Slc8a1 (solute carrier family 8 (sodium/calcium exchanger), member 1)
- Snta1 (syntrophin, acidic 1)
- Sntb1 (syntrophin, basic 1)
- Sntb2 (syntrophin, basic 2)
- Tpm2 (tropomyosin 2, beta)
